GO term: phospholipid biosynthetic process
Species: Aspergillus nidulans FGSC A4
Database: Gene Ontology annotations
Description: The chemical reactions and pathways resulting in the formation of a phospholipid, a lipid containing phosphoric acid as a mono- or diester.
Identifier: GO:0008654
Synonyms: phospholipid anabolism; phospholipid biosynthesis; phospholipid formation; phospholipid synthesis
Parent terms: is a phospholipid metabolic process; is a lipid biosynthetic process; is a organophosphate biosynthetic process
Child terms with annotated genes: isopentenyl diphosphate biosynthetic process (4); dolichyl monophosphate biosynthetic process (5); trans, trans-farnesyl diphosphate biosynthetic process (3); glycerophospholipid biosynthetic process (77); dimethylallyl diphosphate biosynthetic process (1); mannosyl-inositol phosphorylceramide biosynthetic process (2); dolichol phosphate mannose biosynthetic process (1)
Aspect: biological process
Evidence codes: IBA biological aspect of ancestor; IEA electronic annotation

Genes annotated directly (2):
- ANIA_05599 (putative glycerol-3-phosphate acyltransferase Sct1): involved in, IBA
- ANIA_08817 (putative clock controled protein (Ccg-8)): involved in, IBA

Genes annotated directly: involved in, IEA (13):
ANIA_00802, ANIA_00910, ANIA_00913, ANIA_04778, ANIA_06139, ANIA_06580, ANIA_07385, ANIA_07625, ANIA_07989, ANIA_10701, ANIA_11161, PSD2, SCS3

Further genes annotated to more specific terms (81):
ANIA_02261, ANIA_04947, ANIA_06589, ANIA_02586, ANIA_11000, idi1, ANIA_00156, erg20, ANIA_00871, ANIA_10611, ANIA_04549, gpi14, PIG-S, ANIA_03826, ANIA_10699, ANIA_03085, pbn1, ANIA_05414, ANIA_01653, ANIA_02766, ANIA_10157, ANIA_07233, ANIA_08288, pigc, ANIA_03177,
ANIA_06367, ANIA_04235, ANIA_10190, ANIA_02008, ANIA_00929, ANIA_01796, pldA, ANIA_00049, ANIA_06530, stt4, ANIA_04071, ANIA_04495, ANIA_06880, ANIA_07650, ANIA_02720, ANIA_00315, mvd1, ANIA_06890, erg12, ANIA_10875, ANIA_02940, ANIA_11234, choC, ANIA_05379, ANIA_04709,
cds1, gpi10, choA, ANIA_00906, mcd4, ANIA_06534, ANIA_05600, ANIA_01357, smp3, erg8, ANIA_00367, gwt1, ANIA_07314, ANIA_06128, ANIA_10340, ANIA_01263, ANIA_03276, ANIA_10791, ANIA_08070, ANIA_02096, ANIA_05011, ANIA_10156, ANIA_04046, ANIA_05868, ANIA_00636,
las21, ANIA_08878, ANIA_10682, ANIA_00716, ANIA_05564, ANIA_04303
